regulation of calcium ion transport into cytosol
Mus musculus, Gene Ontology annotations

Any process that modulates the rate of the directed movement of calcium ions into the cytosol of a cell. The cytosol is that part of the cytoplasm that does not contain membranous or particulate subcellular components.

Identifier: GO:0010522
Parent terms: is a regulation of cellular localization; is a regulation of biological quality; is a regulation of calcium ion transmembrane transport
Regulates: regulates calcium ion transport into cytosol
Child terms with annotated genes: negative regulation of calcium ion transport into cytosol (4); positive regulation of calcium ion transport into cytosol (17)
Aspect: biological process
Evidence codes: IMP mutant phenotype

Genes annotated directly (1):
- Pml (promyelocytic leukemia): involved in, IMP PMID:21030605

Further genes annotated to more specific terms (21):
Asph, Lhcgr, Grin1, Gimap5, Adcyap1r1, Gimap3, P2rx4, Bcl2, Oga, Tmbim6, P2rx7, Trpc3, Bak1, Calca, Bax, Ffar1, Bmp4, Cav1, Cd4, Epo, Akap5
